Organism: Homo sapiens
Source: MSigDB 2026.2.Hs, Human Phenotype Ontology

Members (15):
CELF2, CTNNB1, DNM1L, DOT1L, HIVEP2, ITPR1, MAN2B2, MDH2, MED16, MRPS25, NAV3, PGAP1, RBL2, SON, ZRSR2

Set: HP_DELAYED_ABILITY_TO_CRAWL
Delayed ability to crawl. A failure to achieve the ability to crawl at an appropriate developmental stage. Normal infant motor development is marked by a series of postural milestones including learning to crawl on hands and knees between the ages of 6 and 10 months. []
Exact source: HP:0033128
